negative regulation of membrane repolarization during ventricular cardiac muscle cell action potential
Macaca mulatta, Gene Ontology annotations

Any process that stops, prevents or reduces the frequency, rate or extent of membrane repolarization during ventricular cardiac muscle cell action potential.

Identifier: GO:1905025
Synonyms: down regulation of membrane repolarization during ventricular cardiac muscle cell action potential; down-regulation of membrane repolarization during ventricular cardiac muscle cell action potential; downregulation of membrane repolarization during ventricular cardiac muscle cell action potential
Parent terms: is a regulation of membrane repolarization during ventricular cardiac muscle cell action potential; is a negative regulation of membrane repolarization during cardiac muscle cell action potential
Regulates: negatively regulates membrane repolarization during ventricular cardiac muscle cell action potential
Aspect: biological process
Evidence codes: IEA electronic annotation

Genes annotated directly (1):
- KCNE3 (potassium voltage-gated channel subfamily E regulatory subunit 3): involved in, IEA
